Set: DG(22:6(4Z,7Z,10Z,13Z,16Z,19Z)/22:6(4Z,7Z,10Z,13Z,16Z,19Z)/0:0)
Species: Homo sapiens
Database: Harmonizome dataset HMDB Metabolites of Enzymes
Link: http://www.hmdb.ca/metabolites/HMDB07788
Set type: metabolite
Association: protein-metabolite associations by manual literature curation
Measurement: association by literature curation

Genes (121):
AADAC, AGK, AKAP13, ARAF, ARHGAP29, ARHGAP45, ARHGEF2, ARHGEF28, AWAT1, AWAT2, BRAF, CDC42BPA, CDC42BPB, CDC42BPG, CDIPT, CDS1, CDS2, CEL, CHN1, CHN2, CHPT1, CIT, DAGLA, DAGLB, DEF8,
DGAT1, DGAT2, DGAT2L6, DGKA, DGKB, DGKD, DGKE, DGKG, DGKH, DGKI, DGKK, DGKQ, DGKZ, GAL3ST1, GMIP, KSR1, KSR2, LIPC, LIPE, LIPF, LIPG, LPL, MOGAT1, MOGAT2, MOGAT3,
MYO9A, MYO9B, PCYT1A, PDZD8, PGS1, PITPNM1, PLCB1, PLCB2, PLCB3, PLCB4, PLCD1, PLCD3, PLCD4, PLCE1, PLCG1, PLCG2, PLCH1, PLCH2, PLCZ1, PLEKHM1, PLEKHM1P1, PLEKHM3, PLPP1, PLPP2, PLPP3,
PNLIP, PNLIPRP1, PNLIPRP2, PNLIPRP3, PNPLA2, PNPLA3, PNPLA4, PRKCA, PRKCB, PRKCD, PRKCE, PRKCG, PRKCH, PRKCI, PRKCQ, PRKCZ, PRKD1, PRKD2, PRKD3, RACGAP1, RAF1, RAPGEF2, RASGRP1, RASGRP2, RASGRP3,
RASGRP4, RASSF1, RASSF5, ROCK1, ROCK2, SGMS1, SGMS2, SNTG1, STAC, STAC2, STAC3, TNS2, TRPC3, TRPC6, TRPC7, UNC13A, UNC13B, UNC13C, VAV1, VAV2, VAV3
